GO term: H zone
Species: Gallus gallus
Database: Gene Ontology annotations
Description: A relatively pale zone traversing the center of the A band of a sarcomere, visible in relaxed muscle fibers; consists of the central portion of thick (myosin) filaments that are not overlapped by thin (actin) filaments.
Identifier: GO:0031673
Synonyms: H band; H disc
Parent terms: is a cellular anatomical structure; part of A band
Aspect: cellular component
Evidence codes: IEA electronic annotation; ISS sequence or structural similarity

Genes annotated directly (2):
- ATP2A1 (ATPase, Ca++ transporting, cardiac muscle, fast twitch 1): located in, ISS
- DST (dystonin): located in, IEA
